Gene-disease associations from all sources, text mining included, DisGeNET
Organism: Homo sapiens
Each line gives the genes, then the name.

TRAPPC2 -> Hump-shaped mound of bone in central and posterior portions of vertebral endplate
ALB, PML, TRBV20OR9-2, ASZ1 -> Hunger Vital Sign
PTH, BGLAP -> Hungry bone syndrome
CD274 -> Hunner's ulcer
IDS -> Hunter's syndrome, mild form
IDS -> Hunter's syndrome, severe form
IDUA, SLC26A1, RPS27, TTK, MPEG1 -> Hurler-Scheie Syndrome
PAX8, GLIS3 -> Hyalinizing trabecular adenoma
HYAL1, HYAL2 -> Hyaluronidase Deficiency
ITGB1 -> Hydatidiform mole, benign
ARX -> Hydranencephaly and Abnormal Genitalia
CEP55 -> Hydranencephaly with Renal Aplasia-Dysplasia
CD4, CCR4, GATA2, PLK2 -> Hydroa Vacciniforme
TNFRSF8, GATA2, IFNG, ACSBG1, RAPH1 -> Hydroa vacciniforme-like lymphoma
L1CAM -> Hydrocephalus, X-Linked, with Congenital Idiopathic Intestinal Pseudoobstruction
KIF7 -> Hydrolethalus Syndrome 2
KIF7, HYLS1, PUS3, DDX25, PKNOX2 -> Hydrolethalus syndrome
TBX18, GLI3 -> Hydronephrosis Due To Pujo
HNRNPK -> Hydronephrosis, Congenital, with Cleft Palate, Characteristic Facies, Hypotonia, and Mental Retardation
AKT1, CD34, HMGA2, MED12 -> Hydropic leiomyoma
NEU1 -> Hydrops fetalis (type II, congenital)
ATRX -> Hydrops fetalis due to alpha thalassemia
NMNAT2, LMNA, ZMPSTE24 -> Hydrops of placenta
SMS, HSP90B2P, CYP2U1, RSS -> Hydrorhachis
CRP, VUR -> Hydroureteronephrosis
KYNU -> Hydroxykynureninuria
PHYKPL, HYKK -> Hydroxylysinuria
HMBS, PPOX -> Hydroxymethylbilane Synthase Deficiency
HMGCL -> Hydroxymethylglutaric aciduria
PRODH2, TNFRSF11B -> Hydroxyprolinemia
TBX3, RIPK4, ARHGAP31 -> Hymen, Imperforate
COX1 -> Hymenolepiasis
LHCGR, GTF2A1L, STON1-GTF2A1L -> Hyoplasia of the Leydig cells
MVK -> Hyper-IgD periodic fever syndrome (HIDS)
AICDA, CD40, UNG -> Hyper-IgM Immunodeficiency Syndrome, Type 2
CD40, UNG, AICDA -> Hyper-IgM Immunodeficiency Syndrome, Type 3
UNG, CD40, AICDA -> Hyper-IgM Immunodeficiency Syndrome, Type 5
STAT3 -> Hyper-Ige Recurrent Infection Syndrome, Autosomal Dominant
DOCK8, STAT3, IFNG, TYK2 -> Hyper-Immunoglobulin E Syndrome, Autosomal Recessive
CAPN3, CAV3 -> HyperCKmia
